GO term: sphingolipid delta-4 desaturase activity
Species: Drosophila melanogaster
Database: Gene Ontology annotations
Description: Catalysis of the reaction: an N-acylsphinganine + 2 Fe(II)-[cytochrome b5] + O2 + 2 H+ = an N-acylsphing-4-enine + 2 Fe(III)-[cytochrome b5] + 2 H2O.
Identifier: GO:0042284
Synonyms: delta-4 sphingolipid desaturase activity
Parent terms: is a oxidoreductase activity, acting on paired donors, with oxidation of a pair of donors resulting in the reduction of molecular oxygen to two molecules of water
Aspect: molecular function
Evidence codes: IBA biological aspect of ancestor; IDA direct assay; IEA electronic annotation

Genes annotated directly (1):
- ifc (infertile crescent): enables, IDA PMID:11937514; IEA; IBA
